Experiment (factor, cell type, genome): CTCF LUNG MM9
Species: Mus musculus (genes given as human orthologs)
Database: ChEA3, ENCODE ChIP-seq library
Content: genes bound by the factor in one ENCODE ChIP-seq experiment

Putative targets (1677):
PHLDB2, RNPEPL1, NDUFAF4, TOMM5, HCN3, TNFRSF11B, RNF14, STIM1, FAM222A, SLC2A12, SYNM, TMEM106C, GIGYF1, ABLIM3, AIP, DDT, SLC16A9, ARHGAP42, NXPE3, LIMD1, UPF3A, MAPK9, LIMK2, LRRC8C, PRP4K,
SNAPC5, C1S, LAMA1, SRD5A3, DGCR6, NDUFS2, AIRE, PLXNA2, ACVR2A, ACKR3, YIPF1, CACHD1, IPO9, NKD1, CUL4A, ULK2, PRKAG2, GADD45GIP1, FBXO6, TRAPPC6B, FAM156A, KIFAP3, TPR, UTP6, H2AC15,
LACC1, SEMA3G, CCNY, SYNGR1, SCN3A, SH3PXD2A, YWHAG, KLHDC9, UCKL1, PLXNA1, MRM2, G0S2, DUSP28, RUSC2, BCL7A, PSTK, GIMAP8, MLST8, FBXO33, GRPR, CIZ1, PRR13, PSMD1, KLHDC3, EEF1E1,
POLD1, HJURP, SPICE1, PCBD2, SULF2, ROR1, USP47, PDXDC1, ZNRF1, DIRAS2, FNTA, CNNM3, BAK1, TPD52L1, XTBD1, TPRKB, TMEM242, FRMD6, IRS1, C2CD4B, GNPTAB, MSL3B, PDRG1, ABCC5, MAP2K7,
SH3GL2, TBC1D21, PCYOX1L, C1GALT1, TSPOAP1, DNLZ, MTUS2, ARHGEF17, ATP1A1, TOMM22, GLIPR1L1, PCDHB17P, ADNP, DCTN1, RGS20, PPP1R21, TWSG1, HSPA8, PCGF1, PHLDB1, NR1H3, CCDC38, TPCN2, SEMA4G, MRPL20,
ITGA10, ESCO1, IL20RA, SNHG11, TMEM82, PSIP1, GALNT10, DUSP8, SLC25A1, CCDC85A, SHCBP1, SLC25A5, HNRNPDL, MED20, GNAS, TGFB1, BCL7C, ZC3H12B, TMED4, ANKS1A, NKD2, RRP9, P3H2, RAI14, CDKL5,
SLC7A7, SLC34A2, ATXN1L, STOML1, NT5C1A, ELFN1, SNX16, PMM1, OCRL, YIPF6, R3HCC1L, HYOU1, TLE3, GATA6, PEAR1, NAE1, PKN3, IL18R1, RPS3A, ERAP1, ZDHHC18, ALDH7A1, OVCA2, IL27RA, ARL8B,
ALKBH7, NFKB2, NEK5, SLC12A9, UACA, CLN5, ELOVL2, RERG, VEZT, CERK, CPNE8, SIK1, PTP4A2, BCL2L13, SACK1E, PKM, PCDHB3, RBM48, LRRC49, PLK2, OCEL1, SCN8A, REV1, CPSF1, TPT1,
AVL9, GPCPD1, PNISR, IFNB1, PCDHGA9, PIGQ, PLXNA4, ZPBP, SACK1D, SAT1, BRWD3, OTUD3, FRG1, SLC35E4, ARID3A, FAM220A, NPAS4, ITGA9, P4HA1, SLC25A22, NHEJ1, ST6GAL1, KIF23, ARRB2, TSSK6,
YTHDF2, DHRS13, YIF1A, AJUBA, RND2, RAE1, TMEM126A, NUDT12, KATNBL1, MTHFD1L, BCL9L, RNF214, ATL1, GET1, VAMP5, TMEM201, MIR484, NKPD1, DDB1, MIR187, RBM45, MRPL33, NT5C, CASKIN2, PCDHGA1,
MRPS16, NECAB2, PCDHGB6, CCDC6, BOLA3, RPS26, UCK1, SETMAR, NLE1, NR1I4, SPAG6, SRGAP1, NHS, HIPK3, ASCL4, SNORA24, PRSS41, HDLBP, CACNB3, PRDX1, CAVIN2, TTC21B, SPTY2D1, SARS2, LGI1,
HBEGF, FAF2, SLC61A1, HOXA5, ZCWPW1, CDK5R1, THRAP3, TRIB2, SNX33, DEPTOR, ATF3, UQCC2, CDK17, SLC13A5, MARF1, XKR6, YDJC, ACOT2, FBXO47, RPS15, HSD3B7, B3GLCT, NEU1, CNIH1, CPOX,
ZFC3H1, CEBPD, POLR2H, KCTD18, KIF26A, IFT122, SF3B2, TCERG1, ERCC4, CXCL3, LPCAT3, FBXL22, DNMBP, MGAT5B, VPS4A, PCDHGA10, CD2AP, COPG1, RRM2, GOT1L1, METTL27, ARL5C, SCPEP1, KIF1B, SYT7,
TBC1D25, BRPF3, CSPP1, AMMECR1L, ATOX1, TMEM208, PLCB3, CLEC2D, SLC26A6, MYH11, PPP1CC, SPR, B3GALT6, RIN1, TMEM150A, TMEFF2, CBR3, GATB, TSC22D3, TMEM200A, RPS6KA1, DHRS4, C1QL4, USP27X, PDE5A,
FLRT3, ELOVL1, N4BP2L2, TGFA, TOR1AIP1, AFAP1L2, MORF4L2, SPART, CLCN3, FAM171A1, SLC35B1, PIR, IFFO1, GTF2H2, FKBP2, SCARB2, PTPN7, RARS1, MTHFD2, CAPN8, TTC32, OLFML2A, PRKAG3, BRD7, RAB13,
NOL9, TMEM62, PAIP2, PAFAH1B1, DTD1, SOX15, PPP2R2D, PEG13, MED19, PDS5A, AMOTL2, PCSK7, LAPTM4B, FGD6, ABL1, KAZALD1, PKNOX2, CHEK2, RPRM, RPL7L1, SLC25A28, SPAG1, LY6K, DGKZ, CNTRL,
NCKIPSD, PNN, MAPK1IP1L, EVA1A, GZF1, TRAPPC3, GMEB2, MAP4K5, ADAMTSL5, SNORA17A, FZD8, VWA8, PHKG1, SLC30A5, KIN, FLNB, ELOB, PPDPF, ATP5F1C, LY6G5B, HEXIM1, MAN2C1, NRIP1, ADORA2A, DCTPP1,
CEP164, RIN2, FLII, ZFP2, MIR762, PRKN, DNPEP, UBN1, TPD52L2, EFCAB6, TINF2, TENT5B, CDIPT, CENPS, RO60, HDDC3, FOSB, RAI1, GTSF1L, ALPL, BSCL2, NRTN, TRAF5, GNG2, ITGA4,
SNORD110, RPGR, CNNM2, RAB32, ATF7IP, SPPL3, ISG20L2, ITGA8, PTGFR, NKIRAS2, MIF4GD, XRCC5, PLPP6, TUBA1A, MAD2L2, FAM171A2, RPL27, AHRR, CLU, LRIG2, RBM15B, UBQLN4, COL6A2, AQR, BTC,
EZH1, REXO1, DOCK8, MRGPRE, MIR103A1, RASD1, PRKAA1, SLC22A4, TMEM87B, ASF1B, SCAF8, DNASE1L3, THEM6, BARX2, ERMP1, NOD1, MPPED2, SCO2, PNMA1, MAP3K5, SOX11, FBXO43, CCNT1, GSTP1, LAMC3,
ADRA1D, F3, OSBPL3, S100A1, MME, NXPH3, RASGRP1, LYRM9, HPDL, SETD2, S100A13, MEAF6, TIMELESS, CYP24A1, PCDHGB5, MRPS18B, PPOX, SMAP2, OXCT1, ZC3H3, GABPB2, TMEM51, BMS1, CCDC126, PLEKHG2,
EPHB3, SFN, RGS9, ARHGAP39, GDPD1, RPS5, ALDH1A2, PHLPP2, ANKRD6, HASPIN, RNF207, MACROH2A2, MAP3K9, DRC4, ZC3H7A, RASAL1, MATN2, OSBPL7, MIDN, INO80D, RHOC, GSTM1, METTL2A, RUVBL2, CHMP1A,
RPP30, DLG3, MIR148B, KCNJ11, H6PD, LYZL4, CARM1, TSHR, VGLL4, CYB561A3, MYO1B, MAP7, SHROOM1, DCXR, CNPPD1, KCNIP1, HSH2D, DAPK2, CELF1, SLC46A3, SCAF11, CFAP100, CCDC90B, TBC1D4, DPY19L1,
MMGT1, KXD1, PLD2, EIF3F, EIF5A, HAUS7, AGO1, ADRA2A, STARD5, UBE2F, PCID2, MRPS33, SELL, GPR135, SAMD9L, MTHFD2L, PLPP5, SLC5A6, MRPS23, HPN, CUL5, FANCA, IDH3G, RABIF, ZBED3,
NIPAL3, PPP5C, SETD7, FOXS1, ST8SIA1, SDF4, GRHPR, DSTYK, ASF1A, UNC5B, MCIDAS, NTRK1, AARS2, USP22, IQGAP2, AIPL1, VWCE, MIR130A, COMMD1, GADD45A, SERTAD1, BSPRY, UNC13D, TGM2, H4C14,
SYN3, CGREF1, MIR759, MGAT4B, TRIM65, RIPOR3, RNF181, PDGFD, CBX2, CIAO3, TAS1R1, CWF19L2, SMARCC2, MYRIP, TFAP4, STEAP1, BRK1, ATG5, SBK2, GDI1, ARL5B, MND1, TSPAN1, FCHO2, PPP2R2A,
DAND5, PAK1IP1, EHD3, PRRC2C, CAB39, TMEM14A, SLC35D2, NAA20, PCDHGA5, ZFP90, FRS3, GFI1B, MECOM, CDC73, AP1AR, MRAP, SYNJ2, PIH1D1, DAGLA, NCOA1, TRIO, NME1, SLC25A37, GAB1, PARD3,
GTPBP4, FXN, YPEL5, TMEM67, BPTF, ITGA2, SNX18, ZC3H12C, UQCC5, NOL7, EEIG2, ING5, DUSP12, RSPH6A, LRRC59, NDUFA12, SDF2L1, RINT1, GRHL1, FOXRED2, PDS5B, RPL37, LATS1, PPFIBP2, CPE,
SORL1, DPY19L4, TACO1, ATXN7L1, SMYD3, WWTR1, POLR3E, SLC37A2, DLGAP4, MATR3, CRACR2B, FBXO7, TANGO6, STAG1, TPGS1, CTSA, RPP14, MET, FHIP2B, LETMD1, MFSD8, NUP210, NRARP, FAM199X, CBLC,
HS1BP3, MYO9B, IFIH1, DNMT3A, SEMA3D, KCTD12, SLC39A13, NSG2, PPARG, CENATAC, ACOT11, EXO5, PCDHGA2, CELF5, SPOCK1, PPA2, PIK3C2B, NUDT8, ATMIN, DDO, PDGFRL, FBXO34, RTN2, CCDC122, CD200,
ARF6, KHK, MRPS12, CYB561, SIK3, HIF1AN, YLPM1, MRPS26, TNFAIP3, EPS8, RNF8, PSMC4, NARF, DPP8, ARMC5, ADRA1B, METTL5, FASN, TTLL13, ATG16L1, ANKRD13D, DUSP13B, TMEM138, PRCP, DUSP1,
APBA1, FOXD2, TAFA3, CTC1, GPX8, AAMDC, MALAT1, ITPRIP, CPN1, TCTN3, PRSS57, PFKL, BACE1, IFT46, RTBDN, PLEKHA2, FADD, ANKRD52, CLIC5, TIPARP, RDH11, CUTC, TCHP, MARS1, MINPP1,
MYCL, ACYP2, BOLA2, RASGEF1C, UBE2I, ALPK1, TLR2, PPP1R14A, KCTD6, MRPL38, MEGF10, SGPL1, PLPP2, MIR1199, SERPINB9, HOXC5, TPPP3, ZYX, FAM219A, HMCN1, UPK2, DPH3, TRAPPC5, SLC35F1, PEG10,
ZBTB33, USP51, FUZ, RHBDF2, CCBE1, ERC2, RFC4, HCRTR1, MRPL17, MYO19, MED18, MEGF8, GAREM1, CCDC59, ARL4A, SLC22A23, SLC35B2, RGS6, SWAP70, FAM76B, PTPRU, MAPT, TMCC3, DHX34, MYC,
NOMO1, TIMP2, PI4K2B, POMT1, P3H3, VPS16, CDK6, SNORA44, FPGS, CHD9, RHOT1, COPS5, SIRT7, NPC1, RSF1, THAP11, ZDHHC1, TAFA2, PHLPP1, ACTR1B, MIS18BP1, PIGC, RALGAPA1, CAPN2, CDC42BPG,
NXNL2, LIPG, EXTL3, CTSC, NAPRT, CFAP43, FHIP2A, PARM1, SLC37A1, PER2, GRB14, COL27A1, IDH1, CCDC142, HM13, COASY, DBNL, NOB1, UGGT2, SLC35D1, ATPSCKMT, DPP9, SUFU, ANKRD39, CDK2AP1,
TSPAN6, CRISP2, MED11, PLCB1, PNP, THUMPD1, FADS1, FAM3A, MICAL3, PEX1, MGST3, NIFK, ATXN2L, RXFP3, CDC123, ERI1, FAM43A, CTNNA1, RASL11A, RCC1, SDAD1, MAT2A, DHX16, ZFP41, RETREG2,
RRAGA, KCTD11, SGCE, GCLC, SLC25A10, TESMIN, MDP1, USB1, RPL13A, TAGLN2, ZZZ3, METTL21A, TONSL, ANK1, TMEM65, SLC38A2, ANKRD44, GCC1, ACCS, PPP1CA, MYNN, RMND5B, LMTK2, METTL24, SEMA3F,
HAUS4, TMEM134, CFLAR, M6PR, ZFP64, SLC25A38, ADAP1, SECISBP2, CCNB1, B3GNT3, TM7SF2, MAPK3, WBP2, CEP85, TIMM22, RFLNB, MORC1, CYB561D1, GIMAP5, FAM131B, ELF3, EHD2, PKDREJ, ERRFI1, TMEM92,
MAP3K15, SLITRK5, WNT11, DAZL, RAMAC, RNF215, ARSB, TMEM38B, CEBPB, MC3R, SPNS2, B4GALNT1, IL6, DYRK3, DUSP7, AADAT, CARMIL1, SLC16A11, CRBN, MARVELD3, ALKBH4, FARP1, SLC1A4, LRP2BP, RPL32,
IFT38, KCTD19, CDK18, USP9X, AMFR, FAM228B, PCDHAC1, BPIFB1, PRPF18, NBN, GFM1, AMZ2, H2AC21, IRF9, NRXN2, PPP4R1, TMEM141, BCL2L11, POLR1F, MAN2A2, RDH14, H4C11, AIRN, RILP, RPL38,
IDUA, MIR3960, DEF6, AGFG1, WDR5, SWSAP1, TMX2, PPRC1, BAMBI, SH3GLB2, PCDHGB7, LIX1, ADAM32, ABCD4, ITGA3, SPAG7, KLF6, MOB3B, RHOQ, THRA, PRSS50, CCDC150, BBS10, USP42, CUX1,
EXT2, RELT, PDE8B, TAF6L, C1QBP, KIDINS220, FIGNL1, PIP5KL1, TIRAP, ACLY, NIT2, MREG, ZNF250, ARHGEF39, CHAD, CST6, TIGD2, USP2, H4C6, CEBPA, NUDT1, PIGW, ARRB1, EPDR1, RPS19,
NUDT17, PCDHB4, FGFR2, LMBRD1, WNT1, ATP6V1D, AMIGO3, MIEN1, SOCS3, PDE4A, INTS14, DDX41, ENTPD7, DNTTIP2, SEC24B, GLI2, RGCC, ITPK1, TFAP2A, CRYBA2, GPR39, PPIF, TNFRSF11A, ESS2, RIPOR1,
SLCO5A1, TGFB1I1, NOC3L, RUFY2, DAPK1, SEPTIN2, FOXO6, CENPB, DDX46, SAAL1, EIF2S1, FCHSD2, CEMIP2, CR1L, CD55, MAP2K1, BBC3, ECT2L, CROCC, SLX1B, FAM221A, SMIM8, MTDH, GOLGB1, NDUFAF3,
SSR4, FNTB, DSEL, MIR718, HOXA10, TBX3, BICDL2, MDM2, TUBA4A, TLR3, LAMC1, PIPOX, AK3, RAB1A, AMDHD1, TFEB, INPP5E, LRRC41, GLIPR2, TOMM40L, FAM234A, PCNX1, BDH2, ADH1A, CADM1,
GRIN3A, DVL1, DRC2, GRK4, TXNRD2, CCDC102A, CXCR4, LURAP1L, ICAM4, PSMD8, EML4, H2AC25, RABGGTA, ANP32B, PTPRM, SNPH, NOP10, DIPK1A, PPP2CB, RPP21, OMA1, MYCN, ATXN3, PSMD11, H2AX,
CNEP1R1, MFSD6L, TMED2, RFC2, POP5, ARL4C, DENND10, AP5B1, RCAN2, CALCA, COX15, GSTM2, RTL9, NDUFA6, ERLIN2, GLE1, ADAR, ALKBH2, NEMP2, RAB4B, IGFBP7, MESP1, DNAJB9, PALM, TTPAL,
RWDD3, CDC42EP2, AIFM3, STAG2, HES5, SLC47A2, SHISA2, UIMC1, TCF25, PFN4, TTLL1, KPTN, POC1A, HMGN5, LRP10, PHRF1, DYNLT5, RNF139, TSPAN13, TMBIM4, C12orf57, CDH22, RND3, NME6, NDUFAB1,
ENDOV, CCDC121, GNL3L, TAMM41, PCDHGB4, CORO2B, BEND3, SLC25A45, ADPGK, SFXN3, AGO2, NPDC1, GOSR1, GAA, TSEN54, INPP1, H2BC15, MRM1, SNAI1, DISP3, ABCB8, GAS2L1, RADIL, RASSF3, SAP25,
NEK7, ZBTB10, TMOD4, SFT2D2, PPEF2, RFC3, PRKAB1, TMEM220, MELTF, EEF1AKMT2, TAP2, HS3ST1, CTBP1, NSUN6, USH1G, LMO1, EPS8L2, PGAM5, DRC8, LAMTOR2, TCEA2, TEKT5, HOXC10, STK40, NEU3,
MBD1, SNORA16A, ANTXR1, FAM20A, BACE2, LRWD1, ERFE, VIPR1, PDLIM3, SMIM1, HIC1, DEAF1, SNORD99, ACOT9, PXYLP1, FANCE, MMP17, GLYR1, MLLT1, TOX, PLCL2, POU2F1, TERT, FAM151B, DLL3,
SEMA6D, GBE1, PCDHGC3, TTLL6, H3-3B, STK4, QSER1, ERICH2, FAM3C, LHFPL6, OAT, NPHP3, VPS37D, RBL1, CIB2, CTCF, ICAM2, NECAP2, NSMCE4A, LSM4, C1RL, CYP1B1, MRPL23, SMPDL3B, GNG8,
RENBP, BOLL, GDA, PTPN12, REPS1, STK32B, TRAM1, TTYH1, SMIM12, TRRAP, LIG4, GAREM2, CCNA2, BOD1L1, NDUFV1, CUEDC1, MORN3, FMNL3, ZCCHC4, GDPD2, CNN3, N4BP2, PARP3, EOGT, RNF43,
DENR, CNTNAP1, POLM, VKORC1, CORO1C, NFKBIL1, SDC1, KDM3A, MSRB2, METTL25B, FADS2, WWOX, P3H4, IGSF9, OXNAD1, MBD4, CYP1A1, FAM161A, DDX20, WDR81, COIL, SESN3, RPS20, MAPKAPK3, NEK3,
PGAP2, TIMM21, ARID2, ALDH5A1, SYBU, NOP14, RAB3IP, ZBTB16, MTF1, RPL36A, DNAJC12, CDK20, UTP3, MAST1, MCM7, GSTO2, SPIN1, PAFAH1B3, NDUFV2, GBP2, ABCA2, GYS1, ABR, SOCS1, CNKSR3,
ADAM17, RPS29, ELF4, TRIM14, MRPL39, CREB3L1, NFATC1, MIR449C, CDKN2B, ATCAY, ALOX12, GIT1, DNM1, RBPJL, MSH3, DAAM1, MBNL3, KMT2E, PCED1A, WDFY2, SNX11, CRK, GPSM2, NECAP1, TMEM11,
GALNT4, ATP2A3, AURKAIP1, IL7, SYT8, HOMER3, BTBD6, FNBP1, KRT8, PCDHGB1, CGNL1, SPG7, HEBP2, TRAPPC3L, NRG2, PAXBP1, ALDH16A1, ENTPD6, SERINC3, YTHDC2, FBXO42, TJP2, PIMREG, RPS17, SGSM2,
FBXO32, DTYMK, IKBKG, PREP, TAF15, TSLIG3A, ILF2, ATP5F1D, FKBP7, ZBTB39, ASAP2, CD300LG, DSE, APBB2, POLRMT, LZIC, SGCZ, MYO1H, KLHL11, SMTNL2, PLEKHG4, SNHG8, TOP3B, PTPN2, GRIK4,
PINX1, SLC9A4, NDUFB7, TSTD3P, CTSO, SYS1, THNSL2, P2RX5, MYOF, ATAD2B, FSD1L, MYO5B, PHYH, PCDHGA12, KLHL24, PTPRVP, TPH2, UBE2QL1, INSYN2B, EXOG, SNHG7, ZBTB41, AP5S1, RPL10A, TMEM191C,
TTC19, MAPK14, DISP2, NEURL2, TAL2, MCM3AP, ITGB1, INTS10, FAIM, TRAF6, ST6GALNAC3, CLYBL, NLRX1, ABHD14B, SPATS2L, SCRN2, AP1M2, SDK1, TRMU, PXN, COX14, GNA14, COMT, RNF141, DNA2,
TREX1, SLC39A8, FGF7, MFHAS1, METTL25, TAB1, ITIH1, SYCP2, NR2C1, PPP4R3B, SDHAF3, VEGFA, MRPS14, RYR2, RALGAPB, CCNL1, BTBD16, ELMO1, BTF3, COX11, ATP6V0D1, GRK5, FGFBP3, CSGALNACT1, SGSM1,
ASIC5, TTC34, PRSS48, TFDP2, RNASEL, ADRA2B, THAP2, LRRC75A, LIMS2, CALHM5, STXBP4, DUT, PCDHGA7, NUS1, AP1M1, DOP1A, COG2, ZNRF2, CCNC, LPAR3, ABCA3, NFKBIA, ZC3H15, PLXNC1, RFFL,
ZNF638, CXCL1, REPIN1, YKT6, PCDHGA11, BSG, CYBA, CTSH, ZEB2, RUFY4, UBE2E3, KREMEN2, PTMS, PABPC4, JRK, ADCK5, CCR10, GPR160, PTPRR, CLPB, CIDEB, RAB29, TNFRSF21, RAVER2, NFE2,
APEX2, CPNE4, MAD1L1, NT5M, DHFR, SNORA61, LPCAT4, MYL6, FXR2, MCTP1, USF1, SCT, PCNT, TTLL4, BYSL, IRAK1, LRRC36, UCHL5, MRPS2, EPHA1, RBM39, TMEM44, GULP1, PTPN9, FBXL9P,
H1-2, ATP6V1G2, ZSWIM7, PPP1R13L, MAN2A1, ICOSLG, LTBP1, PAQR8, FOXJ1, EHD1, ARHGEF28, WIPF2, HTR3B, PIK3R5, UBE3D, PPP1R9B, APP, RIPK1, AGPAT2, HAUS8, SLC4A8, MCPH1, DDAH2, ABT1, TAF1C,
CHRNA7, CLDN1, CNTFR, NUDT5, ANKRD46, PPP1R9A, NGDN, YBEY, CACYBP, USP43, SQOR, THBS1, ASL, TTC39C, KIF13A, ALCAM, CHST7, ECD, SPSB2, PLEKHG1, RAD54L, GRK2, GCLM, PIK3AP1, UBL4A,
NUPR1, TRIM2
